# LRRK2 (leucine rich repeat kinase 2)

Organism: Homo sapiens
Source: KEA3, prePPI library
Content: binding partners predicted by PrePPI

Interacting proteins (1033):
ABI1, ABI3, ABL1, ABL2, ACAP1, ACAP2, ACAP3, ACIN1, ACLY, ACTA1, ACTA2, ACTB, ACTBL2, ACTG1, ACTG2, ACTR1B, ACTR2, ACTR3, ACVR1, ACVR1B, ACVR2A, ACVR2B, ACVRL1, ADAM9, ADGRA2,
ADGRE3, ADNP, ADRB2, ADRM1, AGAP1, AGAP2, AGAP3, AGAP5, AGAP7P, AGO1, AGO2, AGO4, AIFM1, AKAP13, AKAP8, AKT1, AKT2, AKT3, ALK, AMIGO2, ANAPC4, ANAPC5, ANG, ANK2, ANKEF1,
ANKFY1, ANKK1, ANKRD1, ANKRD12, ANKRD13A, ANKRD28, ANKRD29, ANKRD37, ANKRD44, ANKRD49, ANKRD50, ANKRD54, ANKS1A, ANKS1B, ANKS4B, ANKZF1, ANP32D, AP1G2, AP3B1, APAF1, APC, APP, AR, ARAF, ARAP1,
ARAP3, ARFGAP1, ARHGAP31, ARHGEF26, ARHGEF28, ARHGEF38, ARHGEF6, ARHGEF7, ARHGEF9, ARL11, ARPC1B, ARPC2, ARPC4, ARPC5, ASAP1, ATM, ATP5MG, ATP5PO, ATP7A, ATRX, AURKC, AXIN1, AXL, BAG1, BAG2,
BAG3, BAG5, BARD1, BARHL1, BARHL2, BAX, BBS2, BCAR1, BCL10, BCL2, BCL3, BCOR, BDKRB2, BDNF, BGN, BID, BLK, BMI1, BMP2K, BMP4, BMPR1A, BMPR2, BMX, BRAF, BRCA1,
BTK, BTRC, BUB1B, C1QB, C5AR1, CALML5, CAMK1, CAMK1D, CAMK2B, CAMK2G, CAMKK2, CAMTA2, CAPZA1, CAPZA2, CAPZB, CARTPT, CASP1, CASP3, CASP4, CASP6, CASP7, CASP8, CAV1, CBL, CBX3,
CCDC88A, CCL21, CCL5, CCNB1, CCND1, CCND2, CCNF, CCNG1, CCNT1, CCNY, CD180, CD2BP2, CD38, CD4, CD44, CD74, CD86, CDC14B, CDC20, CDC25A, CDC27, CDC37, CDC42, CDC42BPA, CDH1,
CDH13, CDK1, CDK11B, CDK12, CDK13, CDK17, CDK2, CDK5, CDK5R1, CDK6, CDK7, CDK8, CDKL1, CDKL2, CDKL5, CDKN1A, CDKN2A, CDKN2B, CDKN2C, CEP72, CFLAR, CHD1L, CHEK1, CHEK2, CHERP,
CHFR, CHUK, CISD2, CLIP3, CLK1, CLK3, CLK4, CLNS1A, CLTC, CNKSR3, CNTRL, COPE, COPG2, COQ7, COQ8A, CRIPTO, CRK, CRKL, CRYAB, CSE1L, CSF1R, CSK, CSNK1A1, CSNK1D, CSNK1E,
CSNK1G1, CSNK1G2, CSNK1G3, CSNK2A1, CSNK2A3, CTNNB1, CTSV, CTTNBP2, CUL1, CUL3, CXCL11, DAPK1, DAPK2, DAPK3, DAPP1, DBN1, DBNL, DCAF10, DCAF4, DCAF5, DCAF6, DCN, DDB1, DDR1, DDR2,
DDX3X, DDX5, DFFA, DFFB, DGKG, DGKH, DGKI, DGKZ, DIPK1A, DNAAF11, DNAJA1, DNM1, DNM1L, DNMBP, DOCK2, DOCK4, DOCK7, DOK3, DTX3L, DUX3, DVL1, DVL2, DVL3, DYNC1H1, DYRK1A,
DYRK1B, ECM2, EDNRA, EEF1A1, EEF1A2, EEF1D, EEF1G, EEF2, EFHD2, EFTUD2, EGF, EGFR, EIF2AK1, EIF2AK2, EIF2AK3, EIF4B, EIF4EBP1, ELF1, ELF2, ELK3, ENG, EP300, EPHA1, EPHA10, EPHA2,
EPHA3, EPHA4, EPHA5, EPHA6, EPHA7, EPHA8, EPHB1, EPHB2, EPHB3, EPHB4, EPRS1, EPS8L2, ERBB2, ERBB3, ERBB4, ERCC5, ERCC6, ERCC8, ERG, ERN1, ESR1, ETV5, F2R, FAAP24, FADD,
FASLG, FBXL5, FBXO4, FBXW11, FBXW7, FEM1A, FEM1B, FER, FES, FGD2, FGF2, FGFR1, FGFR2, FGFR3, FGFR4, FGR, FIS1, FKBP1A, FLI1, FLRT2, FLT1, FLT3, FLT4, FMOD, FN1,
FRK, FYB1, FYN, FZD5, FZR1, GAB2, GABPA, GABPB2, GADD45B, GADD45G, GAK, GHR, GHRHR, GIMAP8, GIT2, GLS, GNA12, GNA13, GNA14, GNAI1, GNAI2, GNAI3, GNAL, GNAO1, GNAQ,
GNB1, GNB4, GRAP, GRAP2, GRB2, GRID2, GRK1, GRK2, GRK3, GRK5, GRM1, GSK3B, GTF2I, GUCY2D, H2BC3, H3-3A, H3C1, HACD3, HCK, HCLS1, HECTD1, HELT, HIF1A, HIPK1, HIPK2,
HIPK3, HIPK4, HMMR, HNRNPH3, HNRNPR, HOGA1, HRAS, HROB, HSP90AA1, HSP90AB1, HSPA4, HSPA5, HSPA8, HSPA9, HSPB1, HSPD1, HTT, IBTK, IFNG, IGF1R, IGKC, IL11, IL16, IL6, IL6R,
IL6ST, ILK, INPP5D, INPP5J, INSR, INSRR, IPCEF1, IPO5, IQGAP1, IQGAP3, IRAK1, IRAK2, IRAK3, IRAK4, IRS1, IRS2, ITGA1, ITGA4, ITGB2, ITGB3, ITK, ITSN1, ITSN2, JAK1, JAK2,
JAK3, JUN, KALRN, KDR, KIDINS220, KISS1R, KIT, KPNB1, KRAS, KRIT1, KSR1, L3MBTL3, LAMC1, LAMP2, LATS1, LATS2, LBR, LCK, LDHA, LDHAL6A, LDHB, LEPR, LGALS8, LGI3, LGI4,
LIG4, LIMA1, LIMK1, LIMS2, LMNA, LMNB1, LMTK1, LMTK2, LMTK3, LRCH1, LRFN5, LRMDA, LRP1, LRP6, LRRC37A2, LRRC37A3, LRRC47, LRRC52, LRRK1, LRRK2, LRRN3, LRSAM1, LRTM2, LY86, LYN,
LYST, LYZ, MAGED2, MALT1, MAMDC2, MAP1B, MAP2K1, MAP2K2, MAP2K3, MAP2K4, MAP2K5, MAP2K6, MAP2K7, MAP3K1, MAP3K10, MAP3K11, MAP3K12, MAP3K13, MAP3K14, MAP3K2, MAP3K20, MAP3K21, MAP3K3, MAP3K4, MAP3K5,
MAP3K6, MAP3K7, MAP3K9, MAP4K1, MAP4K2, MAP4K3, MAP4K4, MAP4K5, MAPK1, MAPK10, MAPK11, MAPK12, MAPK13, MAPK14, MAPK15, MAPK3, MAPK6, MAPK7, MAPK8, MAPK8IP1, MAPK8IP2, MAPK9, MAPKAPK2, MAPKAPK3, MAPKBP1,
MAPT, MARK2, MARK3, MAST1, MAST3, MAST4, MATK, MATR3, MAX, MBP, MCM3, MDN1, MERTK, MFN2, MIA3, MIB1, MIB2, MIF, MINK1, MKI67, MKNK2, MLKL, MLLT3, MLXIPL, MMS19,
MORC3, MPC2, MPRIP, MSH2, MSH6, MSN, MTA1, MTOR, MUSK, MYL12B, MYL6, MYL9, MYLIP, MYLK2, MYO1B, MYO1C, MYO1D, MYO1F, MYO3A, NBN, NCF2, NCK1, NCOR1, NDNF, NDUFB4,
NEK1, NEK2, NFATC2, NFKB1, NFKBIA, NGF, NIBAN1, NISCH, NKRF, NLK, NLRP1, NLRP12, NOD2, NOMO2, NOTCH1, NOTCH2, NPM1, NQO1, NR4A2, NRAS, NRBP2, NSF, NTF3, NTNG1, NTRK1,
NTRK2, NTRK3, NUAK2, NUCLEOLIN, NUDT12, NUP133, NUP50, NUP62, OBI1, OGN, OLR1, OSM, OSTF1, OXR1, OXSR1, PADI4, PAK1, PAK2, PAK3, PAK6, PCNA, PCSK9, PDC, PDCD10, PDCD4,
PDGFRA, PDGFRB, PDIK1L, PDLIM1, PDPK1, PEAK1, PELI1, PHIP, PICK1, PILRB, PIM1, PIM2, PIN1, PINK1, PKDCC, PKM, PKMYT1, PKN1, PKN2, PLCG2, PLEC, PLEK, PLK1, PLK2, PLPP1,
PML, PODN, POLDIP3, POMK, POTEF, POU4F3, PPP1CA, PPP1CB, PPP1CC, PPP1R12A, PPP1R12B, PPP1R13B, PPP1R27, PPP1R8, PPP2CA, PPP2CB, PPP2R1A, PPT1, PRDX3, PRELP, PRKAA1, PRKAA2, PRKACA, PRKACB, PRKACG,
PRKAR1B, PRKAR2A, PRKAR2B, PRKCA, PRKCB, PRKCD, PRKCE, PRKCG, PRKCH, PRKCI, PRKCQ, PRKCZ, PRKD3, PRKDC, PRKN, PRKX, PRPSAP2, PSEN1, PSMA3, PSMC6, PSMD10, PSMD11, PSMD2, PSMD4, PSMD5,
PSMD6, PSMD9, PSME1, PSME2, PSME3, PTCD3, PTEN, PTGS2, PTK2, PTK2B, PTK6, PTP4A1, PTPN23, PXDN, PXDNL, PXK, PYM1, RAB11FIP2, RAB14, RAB24, RAB29, RAB31, RAB32, RAB37, RAB5B,
RAB8B, RAC1, RACK1, RAF1, RAG1, RAI14, RALYL, RANBP1, RANBP2, RAP1A, RASA1, RASA2, RASGRP4, RASSF1, RB1, RBBP4, RBBP6, RBBP7, RBL1, RBL2, RBM39, RBPJ, RCHY1, REL, RELA,
RERG, RET, RFXANK, RGS1, RGS2, RGS3, RGS4, RHNO1, RHOA, RHOB, RIN2, RIPK1, RIPK2, RIPK3, RIT1, RNASEL, RNF11, RNF135, RNF180, RO60, ROCK1, ROR1, ROR2, ROS1, RPAP3,
RPL12, RPL14, RPL17, RPL21, RPL23, RPL23A, RPL24, RPL36A, RPL9, RPS11, RPS13, RPS16, RPS2, RPS20, RPS3, RPS3A, RPS4Y1, RPS6KA2, RPS6KA3, RPS6KB1, RPS6KB2, RPS6KC1, RPS8, RPSA, RSU1,
RYK, SAFB, SAFB2, SAMHD1, SBK1, SCAP, SCFD1, SCYL2, SCYL3, SDCBP, SEC16A, SF3B3, SFN, SGK2, SH2B2, SH2D3C, SH3D19, SH3GL1, SH3GL2, SH3GL3, SH3RF1, SHC1, SHC3, SHOC2, SIK2,
SIK3, SIRT1, SIX1, SIX4, SKP1, SLA, SLC25A5, SLC25A6, SLC8A1, SLF1, SLFN5, SLIT2, SLK, SMAD3, SMAD7, SMAP1, SMAP2, SMG1, SNCA, SNX9, SOCS1, SOCS2, SOCS3, SORBS3, SP100,
SPATA13, SPIC, SPIN1, SPOCK3, SPOPL, SQSTM1, SRC, SRMS, SRPK1, SRPK2, STAC, STAT1, STAT3, STAT5A, STK17B, STK24, STK25, STK26, STK3, STK33, STK38, STK4, STK40, STRADA, STRADB,
STRBP, STUB1, STX3, SUMO1, SUMO2, SYK, TAB2, TAF1, TAF4, TAOK1, TAOK2, TAOK3, TCF25, TEC, TEK, TERF1, TERF2, TESK2, TEX14, TFCP2L1, TGFB1, TGFBR1, TGFBR2, THOC1, TICAM1,
TIE1, TK1, TLR1, TLR10, TLR2, TLR3, TLR4, TLR6, TLR7, TLR8, TMOD3, TNF, TNFRSF21, TNFSF13B, TNIK, TNK1, TNK2, TNKS, TNNI3K, TNPO1, TP53, TP53BP1, TP53BP2, TP63, TP73,
TPBG, TPM1, TPM2, TPM3, TRADD, TRAF2, TRAF4, TRAF6, TRAF7, TRIB1, TRIB2, TRIB3, TRIM13, TRIM28, TRPA1, TSHR, TTK, TUBA1A, TUBA1B, TUBA1C, TUBA3E, TUBA4A, TUBB, TUBB1, TUBB2A,
TUBB2B, TUBB3, TUBB4A, TUBB4B, TUBB6, TUBB8, TUBG1, TUFM, TXK, TXNIP, TYK2, UBC, UBD, UBE2D1, UBE3C, UHMK1, UHRF2, ULK1, USP4, VAV1, VAV2, VAV3, VCAM1, VCP, VCPIP1,
VDAC1, VEGFC, VGF, VIM, VRK1, VRK2, VRK3, VSIR, VWF, WASF1, WASF2, WDR48, WDR5, WDSUB1, WFS1, WNK1, WRN, XRCC4, YES1, YME1L1, YOD1, YWHAB, YWHAE, YWHAG, YWHAH,
YWHAQ, YWHAZ, ZAP70, ZDHHC17, ZEB2, ZFAND5, ZSCAN26, ZZZ3
